Organism: Mus musculus
Source: miEAA, NPInter mature

microRNAs (17):
- mmu-miR-142a-3p
- mmu-miR-148a-3p
- mmu-miR-153-3p
- mmu-miR-154-3p
- mmu-miR-1931
- mmu-miR-26a-5p
- mmu-miR-26b-3p
- mmu-miR-295-3p
- mmu-miR-296-3p
- mmu-miR-32-5p
- mmu-miR-448-3p
- mmu-miR-466f-3p
- mmu-miR-466i-3p
- mmu-miR-467f
- mmu-miR-669d-5p
- mmu-miR-691
- mmu-miR-877-3p

microRNA set: Trp53inp2
